GO term: chloride transmembrane transport
Species: Candida albicans SC5314
Database: Gene Ontology annotations
Description: The process in which chloride is transported across a membrane.
Identifier: GO:1902476
Parent terms: is a chloride transport; is a monoatomic anion transmembrane transport
Aspect: biological process
Evidence codes: IBA biological aspect of ancestor

Genes annotated directly (1):
- SUL2 (sulfate permease): involved in, IBA
